Organism: Mus musculus
Source: miEAA, GO Annotations indirect mature

microRNAs (7):
- mmu-miR-5098
- mmu-miR-344d-3p
- mmu-miR-410-3p
- mmu-miR-466b-3p
- mmu-miR-466c-3p
- mmu-miR-344e-3p
- mmu-miR-466p-3p

microRNA set: regulation of low-density lipoprotein particle clearance (GO:0010988)
